CD4+ T cell, Bone marrow
Homo sapiens, CellMarker 2.0

Cell Ontology: CL:0000624
Papers: Defective Sec61α1 underlies a novel cause of autosomal dominant severe congenital neutropenia. The Journal of allergy and clinical immunology 2020 (PMID 32325141)
Tissue: Bone marrow
Condition: normal

Marker genes (2):
- CD3E (CD3 epsilon subunit of T-cell receptor complex): experiment (PMID 32325141)
- CD4 (CD4 molecule): experiment (PMID 32325141)
